Set: invasive
Species: Homo sapiens
Database: Harmonizome dataset GeneRIF Biological Term Annotations
Set type: biological term
Association: gene-biological term associations from literature-supported statements describing functions of genes
Measurement: association by literature curation

Genes (930):
PTGS1, ITGB8, RET, CBX5, FHL2, PFN1, CGB3, MIR486-1, FOLH1, TIAM1, PIK3CA, XRCC1, SNAI1, RTKN, SFN, CDKN2A, GATA3, ST6GALNAC2, CDX2, GSTM1, SHOX2, GAB1, CCND1, VIM, MIA,
MTOR, RHOD, TJP2, HOXD3, ERCC1, NDUFS3, DACT1, GHRHR, TLR4, CGA, CD14, KRAS, PTEN, CLDN4, MTA1, PRKD2, FASN, HBEGF, FLT1, VEGFA, ESM1, PIK3CG, TFPI2, NME1, STAT3,
AGER, MIR130A, F2RL1, MUC5AC, AREG, DUSP6, CAMP, CCR5, NR2F1, GNAS, FUT3, CASP3, ADAM10, PRKCZ, PRKCB, CDH3, CDH1, FANCL, MSLN, FBXO8, SERPINE1, IFITM3, PAPPA2, TNF, PHB1,
GALT, ERBB4, PARVA, DAB2, TERC, KLF17, MAPK14, ANXA7, JAG2, APOB, EGFR, FOXA1, TRPA1, CSPG4, LGMN, NOD2, MEST, MIR27B, KRT15, IGFBP5, PHF8, CD83, CSF3, CAV1, SATB1,
BRK1, S100P, EDN1, MACC1, DMKN, ITGAV, BTRC, GSK3B, ESR1, TERF2, CTSB, ELF5, VSNL1, PLCB2, CDH11, ABL1, TONSL, LEF1, FRAT1, PRKCA, IL22, SEL1L, CEACAM1, CTSD, GABARAP,
TOMM34, AKT1, HOXB13, STIP1, GZMB, KRT5, LPAR3, MIR125A, L1CAM, CDKN1B, CRK, ONECUT1, HSPA1B, SERPINB5, ZEB1, TPX2, FGFR3, IL11, MMP16, TRPS1, ETV4, MMP15, TBX21, SCN9A, ANKRD1,
TNC, TP63, CST3, YAP1, ROR1, TLE1, ANPEP, VAV1, SLC7A5, TIMP3, GSTP1, TAC1, TGFBR2, ADAM8, NDUFA13, RIGI, HNF1A, AKAP9, TSPO, SRC, SERPINH1, AZGP1, ICAM1, LRIG2, MIR193A,
NOTCH2, MET, MYH10, PLG, FUT4, TP73, TEK, MAPK1, LAMA3, MIR21, FOXO3, PEBP1, PROS1, ME1, CLMB, LAMA4, MIR145, GPER1, NCOA3, INSL4, MIR29A, PTPN12, FCGR2A, IL6, BIRC5,
RBCK1, EPS8, YWHAZ, B4GALT1, MMP3, CDC42, STAT5A, EPAS1, ARHGEF26, PKP3, CEBPB, STAT1, MITF, SMC1A, SKP2, LGALS3, MIR106B, TWIST1, CYBB, TRO, PRLR, SERPINE2, TRAF4, RNF17, PHLPP1,
ADGRE2, MED1, MLH1, EREG, CADM1, HNF1B, MMP14, CLDN7, GLI1, OGG1, MGMT, CDCP1, IGF2, PARP1, TLR9, MIR182, PCNA, ENO1, SLC37A4, MSH2, MALT1, NFATC2, F2RL2, MALAT1, MIR124-1,
ECM1, S100A4, ITGB3, KRT18, SPDEF, CCDC88A, ITPR3, MAP2K1, LYPD3, ENG, LMO4, GRB2, PDHA1, NEK2, PRMT7, INPPL1, AKT2, CCL3, CCR7, CTBP1, ARPC5, SLIT2, CA12, GSTO2, GHRL,
ERCC4, BCAN, CXCL9, ERBB2, MIR210, ADAM12, HK2, LIMS1, CALD1, ST3GAL4, MST1R, TGFBI, MAP2K3, MIF, DSTN, SERPINB4, SIRT2, CCL2, CDKN1A, KDM1A, LYPD5, TLR5, TERT, DCC, STK11,
MICA, LPAR5, ADAM33, CXCR3, SLC16A4, BNIP3, PIP, SFTPC, LOX, S100A8, SEMA3E, CD163, CD99, RHOG, BLTP2, IKBKE, RASSF1, ADAMTS5, CD74, EFNA1, MMP26, NFKB1, SCGB3A1, NOL3, TCEAL7,
VEGFC, ATF3, ZEB2, SPP1, LRAT, IRF6, FADD, TGM2, TFRC, BHLHE40, SNAI2, GLI2, TNNT2, POSTN, CD81, HPGD, MIR200C, HLA-C, EMX2, CDH13, TRPC6, RUNDC3B, TGFBR1, STIM2, BCAR3,
PYGO2, RND3, SHC1, CIP2A, CREB1, CXCL8, ID1, LGI1, ATM, CLDN9, TXLNA, ADIPOR1, SOX9, BID, ETS1, ORAI1, BRAF, KLF6, IDO1, CXCR4, MMP9, HIF1A, ROCK1, NKX3-1, COL7A1,
PLD1, SDC2, PPARGC1A, CSH1, HINFP, HLA-DRB1, TRPM8, MBL2, MMP11, SIX1, STMN1, ZBTB33, DPP4, AIM2, EGLN1, GSTO1, ILK, CCN4, NRG1, BMP4, TNFRSF1B, DICER1, SYK, CEACAM5, MSI1,
GDNF, MYC, TIMP1, MIR218-1, MIR185, MAGEA9, CCND2, ERBB3, CTSL, F2R, CDH17, TRIP6, NOD1, ALCAM, GPC6, MAPKAPK2, FGFR2, ELAVL1, TNFRSF1A, CLDN18, RAB27A, UBD, CASP10, PCSK6, NKX2-1,
FN1, CSK, CASP8, FBXO39, TLN2, LIMK1, GJA1, MYB, TFF1, FAS, EPCAM, MIR10B, ITGA6, SOX2, APOE, NELL2, ITGB4, MIR197, MRE11, MUC2, S100A9, MIR22, LHCGR, PDPN, ITGA3,
SLC16A1, MIR135A1, DRG1, CA9, ACTN4, MIR218-2, EZH2, MIR203A, CFL1, EGF, COL4A6, PAK1, AMACR, ACKR2, EFNB1, ABI1, FASLG, ROBO1, AXL, MRTFA, CEACAM6, ADM, TIMP4, CD109, LMO7,
RRM2, PRMT2, MIR429, KRT8, RPS6KA6, H2AX, KLK3, TOP2A, NOS3, TFPI, ABCG2, CRP, IL17RA, RHOC, RUVBL2, PALLD, TLR2, ADAM9, PLIN1, SLC16A2, MMP1, PLAUR, KCNN4, NUAK1, NUS1,
HOXB7, BARD1, CEP63, ADGRE5, CST6, MTSS1, TLR1, ICAM3, CHEK2, CD34, MAPK8, LAMA5, TPO, PTGS2, CTTN, POU5F1, ROS1, ARHGEF2, MIR222, CDH2, BCAR1, SOD2, ADAMTS4, CXADR, ARF6,
BBC3, GGCT, SELE, CCN1, HGF, PLAU, RHOB, CLDN6, DIAPH3, NCAM1, GRN, NTS, FILIP1L, C1GALT1, MIER1, WDR77, LCK, CD40, TAX1BP3, MIR125B1, CSTB, SEMA3G, MIR133A1, ROR2, ACP1,
PTPN1, INPP4B, WWTR1, CYP19A1, TSC2, ETV5, BSG, GNRH2, NR4A2, CTNNB1, CALCA, TNFSF13, B4GALT3, BRCA1, ASPH, BIRC7, SCN5A, TPSAB1, HYAL1, ID2, IQGAP1, RAC3, DNM2, PARK7, MUC4,
CCL21, ID3, KCNE1, CTNNBIP1, OTX1, ANXA6, CX3CR1, TNFSF10, CYP27B1, NTRK2, MUC16, KRT20, MAPK7, CAPN2, WNT1, TGFBR3, SRSF3, KLF5, MUC1, MMP12, F11R, CRMP1, STEAP1, ABCB1, IGF2BP3,
POU1F1, PTP4A3, FSCN1, AXIN1, ALOX12, GPX4, WASF3, ANXA1, CTSK, HRAS, ITGB1, IL24, MIR302A, TFF3, MIR130B, CSMD1, EZR, RAB8A, PTK2, NDRG1, WNT2, FOXP3, ST14, EPHB2, PSMD10,
MIR187, PTPRR, HPSE, KLK1, SMAD4, CCR1, MMP7, LAPTM4B, PTTG1, PTK2B, PLXNB1, SMAD3, RECK, CAPN1, AR, DROSHA, MTAP, DEK, MECOM, VAV2, AXIN2, NFIB, JUN, STIM1, BRIP1,
CCNE1, SH3GL3, E2F1, TBXAS1, PLEC, SERPINA5, IGFBP2, DLG1, TM4SF5, BRCA2, ANXA2, KRT19, CALB2, RAC1, MAPK3, NHERF1, KLF4, SP1, SLCO1B1, TBX2, RYK, SOX18, WASHC1, MECP2, RAB31,
IFNG, MTA3, MIR181B2, CCR2, NEWENTRY, ITGA5, JAG1, VHL, WASF1, ALDH1A1, ANGPT2, MIR34A, RGS22, COL4A1, GBP1, XIAP, TIMP2, IQSEC1, AGO2, RAD51B, HIPK1, CD209, TYMP, BMI1, HSPA5,
IGFBP3, RHOA, FUT2, RAB14, CD55, NOS2, NGFR, SMAD2, HLA-DQB1, IL10, PARD3, REL, MCAM, LAMC1, PXN, ENAH, CLEC7A, NR1I2, COL18A1, MPRIP, TP53, RLN2, IRAK4, PAK2, MTHFR,
NODAL, ACKR3, COP1, TGFB1, BUB1B, RUVBL1, MIR126, F3, RPSA, LAMC2, MIB1, HOXC10, CARM1, HLA-G, MIR224, ACSM1, MDM2, DNMT1, NSD2, PDIA3, HSP90AA1, RUNX3, MIR181B1, KDR, MIR148A,
HDAC1, CXCL12, IL1RN, PROM1, GMPR, CD82, PRKD1, ITGB6, SDC1, WT1, TACSTD2, PTPN23, FOXP1, LAMB3, CD276, MMP13, VDR, CCNB1, SPAG9, ERCC2, LCN2, RELA, KPNA2, CD44, ARID1A,
RAB27B, TLR3, ASAH1, KIF11, MMP2, RUNX1, INHA, GALNT2, SIN3A, PTGES3, RB1, KIT, VMP1, CAMK1D, RNF11, HLX, CTSS, CHRM3, LIF, JAK3, WNT5A, CLN6, MIR200A, CCN3, HLA-E,
GNRH1, FHIT, PPARG, KISS1, FGF2, PGR, SLC30A4, FERMT2, CD24, FGFR4, ASCL2, CD9, TMEM207, ABCB5, DDIT4, SEMA5A, MIR30C1, PDGFRB, YBX1, LAMB1, PRDX6, GRB7, PRKG1, COL1A1, PKP1,
BMP7, MAST2, UTS2R, NCAN, FOXC1, ELN, WWOX, SDHB, MKI67, APC, RBP1, TLR6, CLDN1, FANCF, RARB, TNFRSF12A, IGF1R, PRKCQ, FGF19, AURKA, RRM1, PLD2, TRIP10, NFE2L2, PTX3,
TNS4, SET, PEG3, SYNE1, PTPN11, LGALS1, FOXD3, CASP7, TNFSF12, THBS1, ACE2, WASL, EPHA2, RICTOR, GPC3, GLG1, RSPO1, YY1, PRKCI, HBP1, ITIH5, TRIO, CTNND1, ZFP36, CD70,
MAD2L1, SLC2A1, MME, SERPINB2, RAB5A, TPMT, DMRT1, NOTCH1, SEC62, ADAM17, ANKRD30A, MYH9, AQP1, KRT7, BCL2, DKK1, ESR2, PTGER2, MCPH1, CTNNA1, CBFB, FOS, PREP, TMPRSS6, GSTT1,
HDAC6, PAEP, ARHGAP12, FPR1, TMSB4X, RAP1A, TNK2, SFTPB, PSCA, HNF4A, PLXND1, CCNA2, IL1B, CYP24A1, PLEKHA7, CYP26A1, ARF1, SPARC, DRD2, DLGAP5, PRRX1, NOP53, FAP, CTNNAL1, ETV6,
HIF1AN, SMAD7, CXCL1, EIF4G2, PLCE1
